Organism: Homo sapiens
Source: Harmonizome dataset WikiPathways Pathways 2014
Set type: pathway

Genes (16):
- CDK9 (cyclin dependent kinase 9)
- GRB2 (growth factor receptor bound protein 2)
- IL2RG (interleukin 2 receptor subunit gamma)
- IL9 (interleukin 9)
- IL9R (interleukin 9 receptor)
- JAK1 (Janus kinase 1)
- JAK3 (Janus kinase 3)
- MAP2K1 (mitogen-activated protein kinase kinase 1)
- MAP2K2 (mitogen-activated protein kinase kinase 2)
- MAPK1 (mitogen-activated protein kinase 1)
- MAPK3 (mitogen-activated protein kinase 3)
- PIK3R1 (phosphoinositide-3-kinase regulatory subunit 1)
- PIK3R2 (phosphoinositide-3-kinase regulatory subunit 2)
- STAT1 (signal transducer and activator of transcription 1)
- STAT3 (signal transducer and activator of transcription 3)
- STAT5B (signal transducer and activator of transcription 5B)

Set: IL-9 Signaling Pathway(Homo sapiens)
Link: http://www.wikipathways.org/instance/WP22_r79264
